microRNA set: peroxisome transport along microtubule (GO:0036250)
Species: Homo sapiens
Database: miEAA, GO Annotations indirect mature

microRNAs (6):
- hsa-let-7a-5p
- hsa-miR-16-5p
- hsa-miR-3157-5p
- hsa-miR-330-3p
- hsa-miR-4293
- hsa-miR-615-3p
